Phenotype: auxotrophy (ethanolamine)
Species: Candida albicans SC5314
Database: Candida Genome Database phenotype annotations
Parent terms: is a auxotrophy

Genes whose perturbation gives this phenotype (1):
- CHO1 (CDP-diacylglycerol-serine O-phosphatidyltransferase): null, homozygous diploid, classical genetics PMID:20132453
